Organism: Homo sapiens
Source: DISEASES (Jensen lab), knowledge channel; confidence from 1 to 5

Genes annotated directly (2):
- HNF1B (HNF1 homeobox B): confidence 5, MedlinePlus
- LHX1 (LIM homeobox 1): confidence 5, MedlinePlus

Term: chromosome 17q12 deletion syndrome
A chromosomal deletion syndrome that has material basis in a chromosome 17q12 deletion and that is characterized by renal cystic disease, maturity onset diabetes of the young type 5, cognitive impairment, developmental delay (particularly of speech), autistic traits and autism spectrum disorder.
Identifier: DOID:0060404
Synonyms: 17q12 microdeletion syndrome
Parent terms: is a autosomal dominant disease; is a chromosomal deletion syndrome
